# 1-alkenyl-2-acylglycerol choline phosphotransferase activity

Organism: Sus scrofa
Source: Gene Ontology annotations
Aspect: molecular function
Evidence codes: IEA electronic annotation

Catalysis of the reaction: 1-alkenyl-2-acylglycerol + CDP-choline = plasmenylcholine + CMP.

Genes annotated directly (1):
- CEPT1 (choline/ethanolamine phosphotransferase 1): enables, IEA

Identifier: GO:0047359
Parent terms: is a phosphotransferase activity, for other substituted phosphate groups
